Organism: Homo sapiens
Source: miEAA, GO Annotations indirect mature

microRNAs (2):
- hsa-miR-124-3p
- hsa-miR-375-3p

microRNA set: negative regulation of cellular response to insulin stimulus (GO:1900077)
